# PMC1713250-1476-4598-5-70.nxml--Up-regulated Genes

Organism: Homo sapiens
Source: Enrichr library Rummagene signatures
Set type: gene sets mined from supplementary tables of open-access papers
Resource: https://rummagene.com/

Labelled up (14):
CCNG1, CYP2D6, CYP2D7, DROSHA, FGFBP1, HTRA1, IFI44, NPM1, PNPLA2, RAB32, TPM1, TXNIP, YWHAE, ZNF329

Study: PMC1713250
